# 3-chloroallyl aldehyde dehydrogenase activity

Organism: Dictyostelium discoideum
Source: Gene Ontology annotations
Aspect: molecular function
Evidence codes: ISS sequence or structural similarity

Catalysis of the reaction: 3-chloroallyl aldehyde + H2O = 2 H+ + 2 e- + 3-chloroacrylic acid.

Genes annotated directly (1):
- comG (aldehyde dehydrogenase): enables, ISS PMID:12871696

Identifier: GO:0004028
Parent terms: is a oxidoreductase activity, acting on the aldehyde or oxo group of donors, NAD or NADP as acceptor
